# U-54494A hydrochloride

Organism: Homo sapiens
Source: Probes & Drugs

Targets (18):
- CHRM1 (cholinergic receptor muscarinic 1): biochemical pActivity 4.8
- CYP2D6 (cytochrome P450 family 2 subfamily D member 6 (gene/pseudogene)): biochemical pActivity 5.6
- CYP3A4 (cytochrome P450 family 3 subfamily A member 4): biochemical pActivity 5.1
- IMPA1 (inositol monophosphatase 1): biochemical pActivity 8.6
- MAPK10 (mitogen-activated protein kinase 10): cellular pActivity 5.91
- MAPK8 (mitogen-activated protein kinase 8): cellular pActivity 5.91
- MAPK9 (mitogen-activated protein kinase 9): cellular pActivity 5.91
- NFKB1 (nuclear factor kappa B subunit 1): biochemical pActivity 5.0
- NPBWR1 (neuropeptides B and W receptor 1): biochemical pActivity 6.21
- OPRD1 (opioid receptor delta 1): biochemical pActivity 5.6
- OPRK1 (opioid receptor kappa 1): biochemical pActivity 8.58
- OPRL1 (opioid related nociceptin receptor 1): biochemical pActivity 6.0
- OPRM1 (opioid receptor mu 1): biochemical pActivity 6.26; cellular pActivity 5.93
- PMP22 (peripheral myelin protein 22): biochemical pActivity 4.17
- SIGMAR1 (sigma receptor chaperone 1): biochemical pActivity 6.06
- TDP1 (tyrosyl-DNA phosphodiesterase 1): biochemical pActivity 7.0
- TP53 (tumor protein p53): biochemical pActivity 4.9
- TSHR (thyroid stimulating hormone receptor): biochemical pActivity 4.95
